# PD232163

Organism: Homo sapiens
Source: Probes & Drugs

Targets (5):
- TSHR (thyroid stimulating hormone receptor): biochemical pActivity 4.7
- AMPC: biochemical pActivity 4.4
- MAPT (microtubule associated protein tau): biochemical pActivity 4.65
- IMPA1 (inositol monophosphatase 1): biochemical pActivity 7.9
- L3MBTL1 (L3MBTL histone methyl-lysine binding protein 1): biochemical pActivity 5.4
